Organism: Homo sapiens
Source: Enrichr library Virus-Host PPI P-HIPSTer 2020
Set type: human proteins that interact, or are predicted to interact, with a virus or viral protein
Resource: http://phipster.org/

Genes (12):
CUL1, CUL3, APP, NPM1, H4C1, GRB2, YWHAZ, SUMO2, CDK2, STAT3, TP53, UBC

Set: Human rhinovirus A75 3D (polymerase)
